ZNF780A (zinc finger protein 780A)
Homo sapiens, ChEA3 tissue library, fibroblast

Content: genes co-expressed with the factor in samples of this tissue

Co-expressed genes (300):
RP5-966M1.5, CH17-223I5.7, MTND4P11, SPANXD, TSGA10, CTD-2353N24.1, RP3-522D1.2, RP11-613H2.1, RP13-210D15.4, RP11-956A19.1, PTTG1P1, RP11-162G10.1, AC008173.1, RP11-365D23.4, KRT8P23, CTF2P, RBBP4P2, KLHDC10, RP13-33H18.1, WDR35, CTD-2037K23.1, NAIP, GPRC5D, PKNOX1, METTL15P1,
SPANXN1, EXOC8, RP11-252I14.1, MED17, ANKRD20A5P, EYS, RP11-265D19.6, MLLT10P1, HEATR5B, SEMA4G, AC007394.3, LINC00328-2P, PON1, UTP25, UNC80, ZNF12, OLFM5P, BX004987.1, ANKRD26P4, KCTD16, RBBP5, FAM47E, KCNB1, CDC40, PRRG4,
POFUT3, CFAP69, METAP1D, MYLK3, AGO3, PARGP1, SLC35E1, RBM28, GAPVD1, DTWD2, INTU, SLC16A7, ZNF280D, CCDC125, XKR9, DYRK2, ADAMTS6, NF1, ATP6V0A2, IYD, ERVW-1, ATP10B, C4BPB, RPL31P15, HERC2P8,
SPANXN5, IFT80, POU2AF1, RPL7P24, OPRD1, GNRHR2, GUSBP2, RP11-153M7.3, FGD5P1, FAM221A, GLIPR1L2, HERC2P5, ZNF486, ALG11, FBXW2, SERPINA10, DOCK5, VWA3A, RP13-210D15.9, REXO1L1P, AL023806.1, TIGD1, OPHN1, ILKAP, DDHD1,
NOPCHAP1, RP11-694I15.7, ZNF169, ZC3H11D, RP11-307A17.2, AC110926.4, GOLGA2P11, MYO1F, TMEM14EP, RP11-548K12.9, MCF2L2, PHC3, PCDHA4, RAD51D, ZNF471, IKZF3, FAM204CP, TRIM22, AC130709.1, C12orf76, NBEAL1, FAM228B, C2orf81, RP11-583F2.1, TBC1D32,
FSIP2, GPR82, ZKSCAN3, RBM26, RP13-565O16.2, L2HGDH, ANKRD12, HAPSTR1, ZNF439, SLFN12L, ZNF562, TCF23, PGM5P2, GADL1, RP11-226E21.4, ZNF350, CEACAM22P, HTN1, COL28A1, RP11-484L7.2, LCOR, ASPA, ADGRG2, RP1L1, SPDYA,
KLRD1, MTND5P14, RP11-526A4.1, PDE6A, NBPF20, INO80C, SCART1, PMM2P1, KIR3DX1, DELEC1, CFAP221, MGA, ANXA13, SMAD2, REL, AC073333.1, TPH2, ACOT11, LIN7C, CLLU1, ZNF587, MYORG, SPATA6L, RASSF6, FBXO44,
LDHAL6CP, RBAK, KIAA1328, CLEC7A, EFHC1, FRK, ARHGAP15, ZNF419, RPS6KA5, ZBTB37, ADAMTSL3, BAZ2B, RP5-1000K24.2, P2RX7, ZNF445, SDCCAG8, ZNF674, SPN, USF3, PRAMEF17, CFAP97D1, NOS2P3, PRAC1, CCDC122, ODF2L,
HERC4, FAM227A, HTRA4, MPP7, CYP46A1, DMTF1, LINC02898, AGGF1, TMEM182, DNAAF1, SMG1P1, STK33, SHPRH, KYNU, RDH16, RP11-767N6.2, IGHVII-30-43, BOD1L1, ESR2, NIBAN3, TMEM45A, RP1-274L7.4, TAS2R64P, BMS1P1, FNIP1,
IFT38, B4GALNT2, DGKB, CCDC144BP, SFXN2, TMEM67, GYG2P1, LPO, SLC14A2, ZBTB25, TMEM212, CPLANE1, DGKE, DNAJC19P8, EPB41L4A, ZNF793, CTCFL, CENPC, AC004813.1, AC003045.1, CYSLTR1, BPTF, WHAMMP3, ZNF506, RP11-536C10.3,
CACNB4, GPR32, ANKRD28, PRR4, ATP9B, UTS2B, CIMIP5, AP000769.1, TMEM105, DST, MED28, HERC2P3, LIX1, FBXO15, POLHP1, FRRS1L, CFAP107, BDH1, XPNPEP3, PAEP, ZNF8, ADH4, KCNE3, TMC2, DGKH,
MRPL42, TCAF2, CREB1, TANC2, RP11-257I8.1, ZNF451, AMY2A, MIPOL1, TTC34, ABHD1, SCAND2P, MYCBPAP, C4orf36, ZNF519, TUT4, NLRP12, PLEKHD1, SLC15A2, ZNF675, LRIG2, ACTR3B, PDE4B, NOM1, MORC4, NTRK3
